# positive regulation of focal adhesion assembly

Organism: Danio rerio
Source: Gene Ontology annotations
Aspect: biological process
Evidence codes: IBA biological aspect of ancestor; ISS sequence or structural similarity

Any process that activates or increases the frequency, rate or extent of focal adhesion assembly, the establishment and maturation of focal adhesions.

Genes annotated directly (2):
- cfap77 (cilia and flagella associated protein 77): involved in, IBA
- vegfaa (vascular endothelial growth factor Aa): involved in, ISS

Identifier: GO:0051894
Synonyms: up regulation of focal adhesion formation; up-regulation of focal adhesion formation; upregulation of focal adhesion formation
Parent terms: is a positive regulation of cell-matrix adhesion; is a regulation of focal adhesion assembly; is a positive regulation of cell-substrate junction organization; is a positive regulation of cell junction assembly
Regulates: positively regulates focal adhesion assembly
